multiple sclerosis
Mus musculus, miEAA, MNDR mature

microRNAs (2):
- mmu-miR-20b-5p
- mmu-miR-30a-5p
